histone methylation variant WBPhenotype:0002078
Caenorhabditis elegans, WormEnrichr library Phenotypes WormBase 2018

Set type: genes associated with a phenotype

Genes (25):
- mrg-1 (Mortality factor related protein 1)
- rbr-2 (Lysine-specific demethylase rbr-2)
- xnd-1 (X chromosome NonDisjunction factor)
- rbbp-5 (Retinoblastoma-binding protein homolog 5)
- met-2 (Histone-lysine N-methyltransferase met-2)
- ash-2 (B30.2/SPRY domain-containing protein;Set1/Ash2 histone methyltransferase complex subunit ash-2)
- pie-1 (Pharynx and intestine in excess protein 1)
- set-4 (Histone-lysine N-methyltransferase Suv4-20)
- utx-1 (JmjC domain-containing protein)
- set-25 (Histone-lysine N-methyltransferase set-25)
- set-2 (Histone-lysine N-methyltransferase set-2)
- mes-4 (Histone-lysine N-methyltransferase mes-4)
- set-17 (Histone-lysine N-methyltransferase set-17)
- wdr-5.1 (WD repeat-containing protein wdr-5.1)
- set-1 (Histone-lysine N-methyltransferase set-1;SET domain-containing protein)
- hcf-1 (Host cell factor homolog hcf-1)
- mes-2 (Histone-lysine N-methyltransferase mes-2)
- set-30 (MYND-type domain-containing protein)
- met-1 (Histone-lysine N-methyltransferase)
- lin-65 (ML domain-containing protein;RING-type domain-containing protein;uncharacterized protein)
- ego-1 (RNA-directed RNA polymerase)
- dpy-30 (Dosage compensation protein dpy-30)
- set-16 (PHD-type domain-containing protein)
- dpy-21 (Lysine-specific demethylase 9)
- sin-3 (Paired amphipathic helix protein sin-3)
